Disease: Warburg micro syndrome 3
Species: Xenopus tropicalis
Database: Alliance of Genome Resources disease annotations
Description: A Warburg micro syndrome that has material basis in autosomal recessive inheritance of homozygous or compound heterozygous mutation in the RAB18 gene on chromosome 10p12.
Identifier: DOID:0110718
Synonyms: MICRO SYNDROME 3; WARBM3
Parent terms: is a Warburg micro syndrome
Evidence codes: IEA electronic annotation

Associated genes (1):
- rab18 (RAB18, member RAS oncogene family): implicated via orthology, IEA based on RAB18 (Hsa), Rab18 (Mmu)
